regulation of peptide hormone secretion
Mus musculus, Gene Ontology annotations

Any process that modulates the rate, frequency, or extent of the regulated release of a peptide hormone from secretory granules.

Identifier: GO:0090276
Parent terms: is a regulation of peptide secretion; is a regulation of hormone secretion
Regulates: regulates peptide hormone secretion
Child terms with annotated genes: regulation of corticotropin-releasing hormone secretion (5); regulation of insulin secretion (226); regulation of corticotropin secretion (11); regulation of growth hormone secretion (19); regulation of glucagon secretion (12); regulation of somatostatin secretion (8); positive regulation of peptide hormone secretion (152); negative regulation of peptide hormone secretion (76); regulation of calcitonin secretion (2); regulation of substance P secretion (2); regulation of thyroid-stimulating hormone secretion (2)
Aspect: biological process
Evidence codes: IDA direct assay; IEA electronic annotation; IMP mutant phenotype; ISO sequence orthology

Genes annotated directly (7):
- Drd2 (dopamine receptor D2): involved in, IEA
- Il10 (interleukin 10): involved in, ISO; IEA
- Hmga2 (high mobility group AT-hook 2): acts upstream of or within, IMP (regulates peptide hormone secretion) PMID:504232
- Ffar3 (free fatty acid receptor 3): involved in, IMP PMID:22190648; IEA
- Il10ra (interleukin 10 receptor, alpha): involved in, ISO
- Ffar1 (free fatty acid receptor 1): involved in, IEA
- Ffar2 (free fatty acid receptor 2): involved in, IMP PMID:22190648; IDA PMID:23589301; IEA

Further genes annotated to more specific terms (267):
Aacs, Abat, Abca12, Abcc8, Abcg1, Acsl4, Acvr1c, Adcy5, Adcy8, Adcyap1, Adra2a, Agt, Aimp1, Aldoa, Alox5, Anxa5, Apln, Arhgef7, Arrb1, Atg7, Bad, Baiap3, Bglap2, Birc5, Blk,
Bmal1, Brsk2, C1qtnf12, C2cd2l, Cacna1c, Cacna1d, Cacna1e, Cacna2d1, Cacng4, Camk2n1, Camp, Capn10, Cartpt, Cask, Casr, Cckar, Cckbr, Ccl5, Ccn3, Cd38, Cdk16, Cela2a, Chd7, Chga, Clcf1,
Clock, Cnr1, Cpt1a, Crh, Crhbp, Crhr1, Crhr2, Doc2b, Dynll1, Ecrg4, Efna5, Egfr, Eipr1, Ensa, Eny2, Epha5, Fam3d, Ffar4, Fga, Fgb, Fgg, Fkbp1b, Foxa2, Foxo1, Fto,
G6pc2, Gabbr1, Gcg, Gck, Ghrh, Ghrhr, Ghrl, Ghsr, Gip, Gipr, Gja1, Glp1r, Glrx, Glud1, Glul, Gnao1, Gnas, Gnaz, Gper1, Gpld1, Gpr27, Gpr39, Gpr68, Gprc6a, Grp,
Hadh, Hcfc1, Hdac1, Hfe, Hif1a, Hmgcr, Hmgn3, Hnf1a, Hnf4a, Htr2c, Ifng, Il1b, Il6, Ildr1, Inhbb, Irs1, Irs2, Isl1, Itsn1, Jagn1, Jak2, Kalrn, Kcnb1, Kcnj11, Kcnj6,
Kcnk16, Kcnq1, Kif5b, Kiss1, Klf7, Lep, Lepr, Lif, Lrp1, Lrp5, Lrrc8a, Madd, Map4k4, Mcu, Midn, Mir130a, Mir200a, Mir410, Mlxipl, Mpc2, Mrgpre, Mtnr1a, Mtnr1b, Mup1, Mup11,
Mup2, Mup3, Mup4, Mup5, Myh9, Myrip, Myt1, Nadk, Ncoa6, Ndufaf2, Neurod1, Nkx6-1, Nlgn2, Nmu, Nmur1, Nnat, Nos1, Nos2, Npff, Nr0b2, Nr1d1, Nr1h4, Nrxn1, Nucb2, Oga,
Osbp, Oxct1, Pask, Pax8, Pck2, Pde1c, Pde3b, Pde4c, Pde8b, Pdx1, Per2, Pex5l, Pfkfb1, Pfkfb2, Pfkl, Pfkm, Pick1, Pim3, Piwil4, Pla2g6, Ppard, Pparg, Ppp3ca, Ppp3cb, Prkce,
Prkd1, Prkn, Psmd9, Ptger3, Ptger4, Ptpmt1, Ptpn11, Rab8b, Rac1, Rasl10b, Rbp4, Rest, Rfx3, Rfx6, Rph3al, Rptor, Sct, Selenot, Serp1, Sidt2, Sirt1, Sirt3, Sirt4, Sirt6, Slc16a1,
Slc25a12, Slc25a22, Slc2a2, Slc30a8, Slc8b1, Slc9b2, Sox4, Srebf1, Sri, Srrm3, Sstr5, Stx4a, Stxbp4, Stxbp5l, Sybu, Syt7, Syt9, Sytl4, Tardbp, Tbc1d1, Tcf7l2, Tcirg1, Tfap2b, Tfr2, Tgs1,
Tiam1, Tm7sf3, Tnf, Tnfsf11, Trh, Trpa1, Trpm2, Trpm4, Trpm5, Tunar, Ucn, Ucn3, Ucp2, Uqcc2, Uts2, Vsnl1, Zbed6
